Organism: Homo sapiens
Source: Enrichr library Rare Diseases GeneRIF ARCHS4 Predictions
Set type: genes associated with a disease
Resource: https://www.ncbi.nlm.nih.gov/gene/about-generif

Genes (200):
ABR, ABTB1, ADA2, ADAM8, ADCY7, ADGRE2, ADGRE5, ADORA2A, AKNA, AMPD3, AOAH, AP5B1, APOBR, AQP9, ARAP1, ARHGAP27, ARHGAP30, ARHGAP45, ARHGEF11, ARHGEF2, ARL8A, ARRB2, BCL3, C5AR1, CAMTA2,
CCR1, CCR5, CD274, CD4, CD53, CD68, CDC42SE1, CEBPB, CHMP4B, CORO1A, CSF2RB, CSK, CTSS, CTSZ, CYTH1, CYTH4, DENND4B, DGKZ, DHX58, EFHD2, EHBP1L1, EHD1, ELF4, ELL, EMILIN2,
FCGRT, FGR, FMNL1, GAK, GAS7, GBP2, GMIP, GNAI2, GPR132, GPR84, GPSM3, GRAMD1A, GRB2, GRINA, GRK2, GRN, HCK, HCLS1, HELZ2, HLA-A, HLA-B, HLA-E, ICAM1, IFI30, IFNGR2,
IL10RA, IL1RN, IQSEC1, IRF1, IRF5, IRF7, IRF9, ITGAX, KCNAB2, KLF13, LAPTM5, LCP1, LCP2, LGALS9, LILRA6, LILRB1, LILRB2, LILRB3, LILRB4, LITAF, LSP1, LYN, MAN2B1, MAPKAPK2, MGAT1,
MOB3A, MOB3C, MSC, MX2, MYO1F, MYO1G, MYO9B, NADK, NCF1, NCF1B, NCF1C, NCF2, NFKB1, NFKB2, NFKBIE, NINJ1, NLRC5, NOD2, OAS2, OASL, OGFR, OSCAR, PARP10, PFKFB3, PIK3CD,
PIK3R5, PILRA, PIM3, PLAUR, PLCB2, PLEKHM2, PLEKHO1, PLEKHO2, PNPLA6, PPM1M, PPP1R18, PPP1R9B, PRKCD, PSAP, PTAFR, PTK2B, PTPN1, PTPN6, RAB35, RALGDS, RAPGEF1, RASSF5, RELB, RHOG, RIN3,
RNF19B, RPS6KA1, RUNX3, SBNO2, SECTM1, SH3BP1, SIGLEC1, SIGLEC9, SIRPA, SLAMF7, SLC15A3, SLC2A6, SLC43A2, SMAP2, SPI1, SQOR, SRC, STAT6, STK40, STX11, STXBP2, SUN2, TAP1, TCIRG1, TFEB,
TGFB1, THEMIS2, TICAM1, TLR2, TLR8, TMEM127, TNFAIP2, TNFRSF14, TNFRSF1B, TNIP1, TOM1, TRAF1, TRAPPC14, TRIM25, TYMP, TYROBP, UNC93B1, USF2, VASP, VAV1, WAS, WBP2, WIPF1, ZC3H12A, ZNF710

Gene list: Spastic paraparesis
